# PD242150

Organism: Homo sapiens
Source: Probes & Drugs

Targets (4):
- ALDH1A1 (aldehyde dehydrogenase 1 family member A1): biochemical pActivity 4.45
- HTT (huntingtin): biochemical pActivity 5.45
- PTGS1 (prostaglandin-endoperoxide synthase 1): biochemical pActivity 5.16
- PTGS2 (prostaglandin-endoperoxide synthase 2): biochemical pActivity 7.2
